# choline catabolic process

Organism: Macaca mulatta
Source: Gene Ontology annotations
Aspect: biological process
Evidence codes: IEA electronic annotation

The chemical reactions and pathways resulting in the breakdown of choline (2-hydroxyethyltrimethylammonium), an amino alcohol that occurs widely in living organisms as a constituent of certain types of phospholipids and in the neurotransmitter acetylcholine.

Genes annotated directly (1):
- DMGDH (dimethylglycine dehydrogenase): involved in, IEA

Identifier: GO:0042426
Synonyms: choline breakdown; choline catabolism; choline degradation
Parent terms: is a choline metabolic process; is a biogenic amine catabolic process
